Ehlers-Danlos syndrome periodontal type 2
Rattus norvegicus, Alliance of Genome Resources disease annotations

An Ehlers-Danlos syndrome that has material basis in heterozygous mutation in the C1S gene on chromosome 12p13.

Identifier: DOID:0080987
Synonyms: EDSPD2
Parent terms: is a autosomal dominant disease; is a Ehlers-Danlos syndrome; is a periodontitis
Evidence codes: IEA electronic annotation

Associated genes (1):
- C1s (complement C1s): implicated via orthology, IEA based on C1S (Hsa)
